preauricular pit
Mus musculus, Mouse Genome Informatics, Mammalian Phenotype annotations of single-gene genotypes

small indentation anterior to the insertion of the ear

Identifier: MP:0030097
Synonyms: pit in front of the ear; preauricular earpits; preauricular fistulas; preauricular pits; preauricular sinus
Parent terms: is a abnormal periauricular region morphology

Genes whose perturbation gives this phenotype (1):
- Eya1 (EYA transcriptional coactivator and phosphatase 1): Eya1<tm1Rilm>/Eya1<tm1Rilm> PMID:10471511
